Aortic valve insufficiency
Homo sapiens, miEAA, MNDR precursor

microRNAs (546):
hsa-mir-624, hsa-mir-184, hsa-mir-152, hsa-mir-608, hsa-mir-147a, hsa-mir-1-1, hsa-mir-30c-2, hsa-mir-124-2, hsa-mir-557, hsa-mir-3163, hsa-mir-193a, hsa-mir-9-2, hsa-mir-601, hsa-mir-519c, hsa-mir-320a, hsa-mir-374b, hsa-mir-518f, hsa-mir-548d-2, hsa-mir-933, hsa-mir-545, hsa-mir-633, hsa-mir-622, hsa-mir-106a, hsa-mir-662, hsa-mir-663b,
hsa-mir-630, hsa-mir-512-2, hsa-mir-570, hsa-mir-335, hsa-mir-526b, hsa-mir-147b, hsa-mir-497, hsa-mir-516b-2, hsa-mir-500b, hsa-mir-135a-1, hsa-mir-646, hsa-mir-34b, hsa-mir-93, hsa-mir-577, hsa-mir-329-2, hsa-mir-16-1, hsa-mir-224, hsa-mir-130a, hsa-mir-1231, hsa-mir-1227, hsa-mir-9-3, hsa-mir-504, hsa-mir-1302-4, hsa-mir-10a, hsa-mir-107,
hsa-mir-378b, hsa-mir-572, hsa-mir-510, hsa-mir-3148, hsa-mir-135a-2, hsa-mir-1302-2, hsa-mir-320c-2, hsa-mir-125b-1, hsa-mir-519b, hsa-mir-302d, hsa-mir-409, hsa-mir-196a-2, hsa-mir-367, hsa-mir-384, hsa-mir-7-2, hsa-mir-3130-1, hsa-mir-132, hsa-mir-593, hsa-mir-20b, hsa-mir-449b, hsa-mir-25, hsa-mir-29b-2, hsa-mir-1249, hsa-mir-424, hsa-mir-302c,
hsa-mir-942, hsa-mir-516b-1, hsa-mir-103b-2, hsa-mir-564, hsa-mir-4257, hsa-mir-196a-1, hsa-mir-1228, hsa-mir-27b, hsa-mir-519e, hsa-mir-520b, hsa-mir-648, hsa-mir-935, hsa-mir-1246, hsa-mir-450b, hsa-mir-1258, hsa-mir-1180, hsa-mir-550a-2, hsa-mir-133a-1, hsa-mir-223, hsa-let-7b, hsa-mir-1224, hsa-mir-338, hsa-mir-499a, hsa-mir-636, hsa-mir-32,
hsa-mir-628, hsa-mir-378i, hsa-mir-1915, hsa-mir-299, hsa-mir-365b, hsa-mir-342, hsa-mir-296, hsa-mir-658, hsa-mir-501, hsa-mir-95, hsa-mir-574, hsa-mir-619, hsa-mir-3130-2, hsa-mir-1285-1, hsa-mir-520d, hsa-mir-450a-2, hsa-mir-148a, hsa-mir-15b, hsa-mir-491, hsa-mir-204, hsa-mir-744, hsa-mir-151a, hsa-mir-718, hsa-mir-422a, hsa-mir-148b,
hsa-mir-3186, hsa-mir-525, hsa-mir-98, hsa-let-7i, hsa-mir-1297, hsa-mir-183, hsa-mir-181b-1, hsa-mir-1245a, hsa-mir-187, hsa-mir-941-4, hsa-mir-302e, hsa-mir-376a-2, hsa-mir-650, hsa-mir-591, hsa-mir-30b, hsa-mir-1302-7, hsa-mir-1234, hsa-mir-124-3, hsa-mir-514a-1, hsa-mir-376a-1, hsa-mir-1266, hsa-mir-331, hsa-mir-378a, hsa-mir-513a-2, hsa-mir-625,
hsa-mir-638, hsa-mir-34c, hsa-mir-197, hsa-mir-4306, hsa-mir-320c-1, hsa-mir-615, hsa-mir-490, hsa-mir-548c, hsa-mir-122, hsa-mir-20a, hsa-mir-371a, hsa-mir-711, hsa-mir-191, hsa-mir-874, hsa-mir-668, hsa-mir-524, hsa-mir-374a, hsa-mir-190b, hsa-mir-139, hsa-mir-3196, hsa-mir-498, hsa-mir-483, hsa-mir-760, hsa-mir-378h, hsa-mir-7-3,
hsa-mir-603, hsa-mir-105-1, hsa-mir-205, hsa-mir-1202, hsa-mir-19b-2, hsa-mir-19a, hsa-mir-451a, hsa-mir-513b, hsa-mir-1302-1, hsa-mir-192, hsa-mir-499b, hsa-mir-378c, hsa-mir-194-1, hsa-mir-765, hsa-mir-520c, hsa-mir-758, hsa-mir-548d-1, hsa-mir-1290, hsa-mir-492, hsa-mir-211, hsa-mir-23b, hsa-mir-181a-1, hsa-mir-186, hsa-mir-551a, hsa-mir-300,
hsa-mir-10b, hsa-let-7c, hsa-mir-766, hsa-mir-569, hsa-mir-526a-2, hsa-mir-2110, hsa-mir-181c, hsa-mir-33b, hsa-mir-133a-2, hsa-mir-208a, hsa-mir-134, hsa-mir-21, hsa-mir-1181, hsa-mir-1273c, hsa-mir-362, hsa-mir-146a, hsa-mir-432, hsa-mir-200a, hsa-mir-514a-3, hsa-mir-216b, hsa-mir-642b, hsa-mir-27a, hsa-mir-1287, hsa-mir-485, hsa-mir-769,
hsa-mir-621, hsa-mir-590, hsa-mir-526a-1, hsa-mir-449a, hsa-mir-629, hsa-let-7a-2, hsa-mir-518a-1, hsa-mir-142, hsa-mir-592, hsa-mir-92a-1, hsa-mir-542, hsa-mir-200b, hsa-mir-199a-1, hsa-mir-29b-1, hsa-mir-450a-1, hsa-mir-320d-2, hsa-mir-487b, hsa-mir-320d-1, hsa-mir-24-2, hsa-mir-2355, hsa-mir-337, hsa-mir-3179-3, hsa-mir-627, hsa-mir-301b, hsa-mir-484,
hsa-mir-521-1, hsa-mir-1183, hsa-mir-661, hsa-mir-145, hsa-mir-1285-2, hsa-mir-635, hsa-mir-509-2, hsa-mir-146b, hsa-mir-138-1, hsa-mir-1302-3, hsa-mir-614, hsa-mir-29c, hsa-mir-378g, hsa-mir-1322, hsa-mir-340, hsa-mir-512-1, hsa-mir-922, hsa-mir-502, hsa-mir-381, hsa-mir-2861, hsa-mir-671, hsa-mir-519a-1, hsa-mir-1301, hsa-mir-297, hsa-mir-372,
hsa-mir-675, hsa-mir-3151, hsa-mir-202, hsa-mir-130b, hsa-mir-128-2, hsa-mir-516a-1, hsa-mir-611, hsa-mir-26a-1, hsa-mir-423, hsa-mir-99b, hsa-mir-1207, hsa-mir-521-2, hsa-mir-200c, hsa-mir-941-1, hsa-mir-137, hsa-let-7g, hsa-mir-135b, hsa-mir-298, hsa-mir-370, hsa-mir-708, hsa-let-7a-1, hsa-mir-302f, hsa-mir-605, hsa-mir-365a, hsa-mir-495,
hsa-mir-133b, hsa-mir-99a, hsa-mir-532, hsa-mir-320b-2, hsa-mir-506, hsa-mir-153-2, hsa-mir-610, hsa-mir-151b, hsa-let-7e, hsa-mir-3940, hsa-mir-127, hsa-mir-339, hsa-mir-515-2, hsa-mir-411, hsa-mir-198, hsa-mir-375, hsa-mir-944, hsa-mir-503, hsa-mir-373, hsa-mir-517a, hsa-mir-326, hsa-mir-194-2, hsa-mir-493, hsa-mir-92b, hsa-mir-448,
hsa-mir-449c, hsa-mir-488, hsa-mir-640, hsa-mir-599, hsa-mir-31, hsa-mir-383, hsa-mir-767, hsa-mir-382, hsa-mir-544b, hsa-let-7a-3, hsa-mir-520h, hsa-mir-527, hsa-mir-181a-2, hsa-mir-655, hsa-mir-429, hsa-mir-1323, hsa-mir-378f, hsa-mir-376c, hsa-mir-1233-2, hsa-mir-583, hsa-mir-320e, hsa-mir-494, hsa-mir-361, hsa-mir-26a-2, hsa-let-7f-2,
hsa-mir-323b, hsa-mir-216a, hsa-mir-103a-2, hsa-mir-24-1, hsa-mir-509-1, hsa-mir-518a-2, hsa-mir-124-1, hsa-mir-140, hsa-mir-155, hsa-mir-1229, hsa-mir-596, hsa-mir-641, hsa-mir-654, hsa-mir-376b, hsa-mir-92a-2, hsa-mir-1302-5, hsa-mir-182, hsa-mir-143, hsa-mir-144, hsa-mir-941-3, hsa-mir-425, hsa-mir-1909, hsa-mir-16-2, hsa-mir-377, hsa-mir-7-1,
hsa-mir-302a, hsa-mir-190a, hsa-mir-421, hsa-mir-378d-2, hsa-mir-548a-3, hsa-mir-548a-1, hsa-mir-1286, hsa-mir-103a-1, hsa-mir-1236, hsa-mir-330, hsa-mir-1827, hsa-mir-518b, hsa-mir-642a, hsa-mir-513c, hsa-mir-3179-2, hsa-mir-210, hsa-mir-221, hsa-mir-363, hsa-mir-1303, hsa-mir-575, hsa-mir-188, hsa-mir-378e, hsa-mir-663a, hsa-mir-128-1, hsa-mir-522,
hsa-mir-19b-1, hsa-mir-193b, hsa-mir-149, hsa-mir-379, hsa-mir-938, hsa-mir-1260a, hsa-mir-1275, hsa-mir-100, hsa-mir-584, hsa-mir-516a-2, hsa-mir-196b, hsa-mir-567, hsa-mir-582, hsa-mir-217, hsa-mir-632, hsa-mir-1245b, hsa-mir-218-2, hsa-mir-616, hsa-mir-487a, hsa-mir-26b, hsa-mir-647, hsa-mir-548a-2, hsa-mir-431, hsa-mir-138-2, hsa-mir-1471,
hsa-mir-1469, hsa-mir-199b, hsa-mir-652, hsa-mir-873, hsa-mir-550b-1, hsa-mir-378d-1, hsa-mir-345, hsa-mir-23a, hsa-mir-617, hsa-mir-517c, hsa-mir-505, hsa-mir-1293, hsa-mir-500a, hsa-mir-433, hsa-mir-1256, hsa-mir-518c, hsa-mir-561, hsa-mir-1179, hsa-mir-1302-6, hsa-mir-657, hsa-mir-323a, hsa-mir-552, hsa-mir-208b, hsa-mir-520f, hsa-mir-660,
hsa-mir-215, hsa-mir-520e, hsa-mir-129-1, hsa-mir-222, hsa-mir-150, hsa-mir-602, hsa-mir-520g, hsa-mir-181b-2, hsa-mir-511, hsa-mir-1271, hsa-mir-589, hsa-mir-600, hsa-let-7f-1, hsa-mir-1296, hsa-mir-106b, hsa-mir-154, hsa-mir-29a, hsa-mir-325, hsa-mir-1-2, hsa-mir-550b-2, hsa-mir-369, hsa-mir-302b, hsa-mir-301a, hsa-mir-1233-1, hsa-mir-18b,
hsa-mir-214, hsa-mir-544a, hsa-mir-410, hsa-mir-515-1, hsa-mir-129-2, hsa-mir-28, hsa-mir-96, hsa-mir-519a-2, hsa-mir-9-1, hsa-mir-105-2, hsa-mir-101-1, hsa-mir-17, hsa-mir-1302-8, hsa-mir-15a, hsa-mir-451b, hsa-mir-455, hsa-mir-519d, hsa-mir-346, hsa-mir-548b, hsa-mir-136, hsa-mir-514a-2, hsa-mir-508, hsa-mir-454, hsa-mir-518e, hsa-mir-523,
hsa-mir-1299, hsa-mir-212, hsa-mir-3179-1, hsa-mir-550a-3, hsa-mir-550a-1, hsa-mir-30d, hsa-mir-1247, hsa-mir-18a, hsa-mir-1305, hsa-mir-612, hsa-mir-30c-1, hsa-mir-452, hsa-mir-195, hsa-mir-153-1, hsa-mir-181d, hsa-mir-185, hsa-mir-320b-1, hsa-mir-30a, hsa-mir-489, hsa-mir-885, hsa-mir-101-2, hsa-mir-659, hsa-mir-520a, hsa-mir-598, hsa-mir-571,
hsa-mir-103b-1, hsa-mir-507, hsa-mir-329-1, hsa-mir-33a, hsa-mir-30e, hsa-mir-199a-2, hsa-mir-218-1, hsa-mir-637, hsa-let-7d, hsa-mir-34a, hsa-mir-126, hsa-mir-22, hsa-mir-324, hsa-mir-539, hsa-mir-513a-1, hsa-mir-141, hsa-mir-328, hsa-mir-125b-2, hsa-mir-595, hsa-mir-125a, hsa-mir-509-3
